Set: protein-carbohydrate complex
Species: Homo sapiens
Database: Enrichr library Jensen COMPARTMENTS
Set type: proteins located in a subcellular compartment
Resource: http://compartments.jensenlab.org/

Genes (118):
CD44, SRPX2, DESI2, LYZ, CELSR3, YWHAE, SGF29, HARS2, MGAT4C, CNTNAP1, HBG1, NPTXR, PAEP, GLCE, HSA-MIR-210-3P, SEMA3C, ANP32A, ROBO3, GPC6, FCER2, ICAM3, PRKAB1, INS, EDEM1, GLG1,
IMPG2, SCGB2A1, SLIT2, LCP1, HRG, USE1, ROBO4, MC3R, GALP, RASA4, RRBP1, NRTN, HSA-MIR-146A-5P, ALB, F11, ARTN, DAND5, ABCB6, CHI3L1, SELL, DDR2, ITIH4, HEG1, EFNA1, LGALS3,
ZPBP, TBX2, LGALS7B, EPGN, MIEN1, SLC17A5, SRGAP3, TNFAIP6, CD22, MAN1A1, AZGP1, CNN1, TCHH, CD209, NTN1, HSA-MIR-218-5P, CHIA, LGALS14, RNASE2, SELE, SLIT1, GPC1, GDNF, KLKB1, HSA-MIR-29A-3P,
GPC3, TDG, SRGAP2, KCNT2, TBX18, MAN1B1, SLK, CBLL1, SIGLEC1, CHD7, L1CAM, ZP3, SLIT3, PRKD3, SELP, IMPG1, HMMR, PKD1, SRGAP1, APCS, SCD5, TBL1XR1, AZU1, ACAN, ONECUT1,
LMAN2, ROBO1, MUC6, HYOU1, ANXA3, USP33, FOXJ2, AMY2A, CDK5RAP1, MESP1, PGC, RNASE3, SELENBP1, CYP4V2, AGPS, SBDS, SLC35G5, LGALS7
